Factor: KLF5 (KLF transcription factor 5) (part 7 of 7)
Species: Homo sapiens
Database: GTRD 20.06
Method: at least one ChIP-seq meta-cluster of the factor in the promoter, -1000 to +100 bp from the transcription start site

Bound genes, continued:
SPATS2L, SPC24, SPC25, SPCS1, SPCS2, SPCS3, SPDEF, SPDL1, SPDYA, SPDYC, SPECC1, SPECC1-DT, SPECC1L, SPECC1L-ADORA2A, SPEF2, SPEN, SPESP1, SPG11, SPG21, SPHK1, SPHK2, SPICE1, SPIDR, SPIN1, SPIN2B,
SPIN3, SPIN4, SPINDOC, SPINK4, SPINK5, SPINT1, SPINT1-AS1, SPINT2, SPIRE1, SPIRE2, SPMAP2, SPMAP2L, SPMIP4, SPMIP6, SPMIP8, SPNS1, SPNS2, SPO11, SPOCD1, SPOCK2, SPOCK3, SPON1, SPON2, SPOP, SPOPL,
SPOUT1, SPPL2A, SPPL2B, SPPL2C, SPPL3, SPR, SPRED1, SPRED2, SPRED3, SPRING1, SPRTN, SPRY1, SPRY2, SPRY3, SPRY4, SPRYD3, SPRYD4, SPRYD7, SPSB1, SPSB3, SPSB4, SPTAN1, SPTB, SPTBN1, SPTBN2,
SPTBN4, SPTBN5, SPTLC1, SPTLC2, SPTLC3, SPTSSA, SPTSSB, SPTY2D1, SQLE, SQLE-DT, SQOR, SQSTM1, SRA1, SRBD1, SRC, SRCAP, SRCAP-AS1, SRCIN1, SRD5A1, SRD5A3, SRD5A3-AS1, SREBF1, SREBF2, SREK1, SREK1IP1,
SRF, SRFBP1, SRGAP1, SRGAP2, SRGAP2C, SRGAP3, SRI, SRM, SRP14, SRP14-DT, SRP19, SRP54, SRP68, SRP72, SRP72P2, SRP9, SRPK1, SRPK2, SRPK3, SRPRA, SRR, SRRD, SRRM1, SRRM2, SRRM2-AS1,
SRRM3, SRRM5, SRRT, SRSF1, SRSF10, SRSF11, SRSF2, SRSF3, SRSF4, SRSF5, SRSF6, SRSF7, SRSF8, SRSF9, SRXN1, SS18, SS18L1, SS18L2, SSB, SSBP1, SSBP2, SSBP3, SSBP4, SSC4D, SSC5D,
SSH1, SSH2, SSH3, SSNA1, SSPN-AS1, SSPOP, SSR1, SSR2, SSR3, SSR4, SSR4P1, SSRP1, SSTR1, SSTR3, SSTR5, SSTR5-AS1, SSU72, SSU72-AS1, SSX2IP, ST13, ST14, ST20, ST20-MTHFS, ST3GAL1, ST3GAL2,
ST3GAL3, ST3GAL4, ST3GAL5, ST3GAL6, ST6GAL1, ST6GAL2, ST6GALNAC1, ST6GALNAC2, ST6GALNAC3, ST6GALNAC4, ST6GALNAC6, ST7-AS1, ST7-OT4, ST7L, ST8SIA1, ST8SIA2, ST8SIA4, STAB1, STAC, STAG1, STAG1-DT, STAG2, STAG3, STAG3L3, STAG3L4,
STAG3L5P, STAM, STAM-DT, STAM2, STAMBP, STAP2, STARD10, STARD13, STARD3, STARD3NL, STARD4, STARD4-AS1, STARD5, STARD6, STARD7, STARD8, STARD9, STAT1, STAT2, STAT3, STAT4, STAT5A, STAT5B, STAT6, STAU1,
STAU2, STAU2-AS1, STBD1, STC2, STEAP1, STEAP2, STEAP2-AS1, STEAP3, STEAP4, STEEP1, STIL, STIM1, STIM1-AS1, STIM2, STIM2-AS1, STIMATE, STIMATE-MUSTN1, STING1, STIP1, STK10, STK11, STK11IP, STK16, STK17A, STK17B,
STK24, STK25, STK26, STK3, STK31, STK32A, STK32C, STK33, STK35, STK36, STK38, STK38L, STK4, STK4-DT, STK40, STKLD1, STMN1, STMN3, STMND1, STMP1, STN1, STOM, STOML1, STOML2, STON1,
STON2, STOX1, STOX2, STPG1, STPG2, STPG4, STRA6, STRADA, STRADB, STRAP, STRBP, STRC, STRIP1, STRIP2, STRN, STRN3, STRN4, STT3A, STT3A-AS1, STT3B, STUB1, STUB1-DT, STUM, STX10, STX11,
STX12, STX16, STX16-NPEPL1, STX17, STX18, STX18-AS1, STX19, STX1A, STX1B, STX2, STX3, STX4, STX5, STX5-DT, STX6, STX7, STX8, STXBP1, STXBP2, STXBP3, STXBP4, STXBP5, STXBP5-AS1, STXBP5L, STXBP6,
STYK1, STYX, STYXL1, SUB1, SUCLA2, SUCLA2-AS1, SUCLG1, SUCLG2, SUCLG2-DT, SUCO, SUDS3, SUFU, SUGCT, SUGP1, SUGP2, SUGT1, SUGT1-DT, SUGT1P3, SUGT1P4-STRA6LP, SUGT1P4-STRA6LP-CCDC180, SULF1, SULF2, SULT1A1, SULT1A2, SULT1B1,
SULT1C2, SULT1C2P2, SULT1E1, SULT2B1, SULT6B1, SUMF2, SUMO1, SUMO2, SUMO3, SUN1, SUN2, SUN3, SUOX, SUPT16H, SUPT20H, SUPT3H, SUPT4H1, SUPT5H, SUPT6H, SUPT7L, SUPV3L1, SURF1, SURF2, SURF4, SUSD1,
SUSD2, SUSD3, SUSD6, SUV39H1, SUV39H2, SUZ12, SV2A, SV2C, SVBP, SVIL, SVIL-AS1, SVIP, SVOP, SVOPL, SWAP70, SWI5, SWSAP1, SWT1, SYAP1, SYBU, SYCE1L, SYCE2, SYCE3, SYCP2, SYCP2L,
SYDE1, SYDE2, SYF2, SYK, SYMPK, SYN1, SYN2, SYN3, SYNC, SYNCRIP, SYNDIG1L, SYNE1, SYNE2, SYNGAP1, SYNGR2, SYNGR3, SYNGR4, SYNJ1, SYNJ2, SYNM, SYNPO, SYNPO2, SYNRG, SYP, SYPL1,
SYPL2, SYS1, SYS1-DBNDD2, SYT1, SYT10, SYT11, SYT12, SYT13, SYT14, SYT17, SYT2, SYT3, SYT5, SYT6, SYT7, SYT8, SYT9, SYT9-AS1, SYTL1, SYTL2, SYTL3, SYTL4, SYTL5, SYVN1, SZRD1,
SZT2, TAB1, TAB2, TAB3, TACC1, TACC2, TACC3, TACO1, TACR1, TACSTD2, TADA1, TADA2A, TADA2B, TADA3, TAF1, TAF10, TAF11, TAF12, TAF13, TAF15, TAF1A, TAF1A-AS1, TAF1B, TAF1C, TAF1D,
TAF2, TAF3, TAF4, TAF4B, TAF5, TAF5L, TAF6, TAF6L, TAF7, TAF8, TAF9, TAF9B, TAFA2, TAFA4, TAFAZZIN, TAGAP-AS1, TAGLN, TAGLN2, TALDO1, TAMALIN, TAMM41, TANC1, TANGO2, TANGO6, TANK,
TAOK1, TAOK2, TAOK3, TAP1, TAP2, TAPBP, TAPBPL, TAPT1, TAPT1-AS1, TARBP1, TARBP2, TARDBP, TARS1, TARS2, TARS3, TAS1R1, TAS1R3, TAS2R1, TAS2R41, TASOR, TASOR2, TASP1, TAT-AS1, TATDN1, TATDN2,
TATDN3, TAX1BP1, TAX1BP1-AS1, TAX1BP3, TBC1D1, TBC1D10A, TBC1D10B, TBC1D12, TBC1D13, TBC1D14, TBC1D15, TBC1D16, TBC1D17, TBC1D19, TBC1D2, TBC1D20, TBC1D22A, TBC1D22B, TBC1D23, TBC1D24, TBC1D25, TBC1D2B, TBC1D31, TBC1D32, TBC1D3P7,
TBC1D4, TBC1D5, TBC1D8, TBC1D8-AS1, TBC1D8B, TBC1D9, TBC1D9B, TBCA, TBCB, TBCC, TBCCD1, TBCD, TBCEL, TBCK, TBK1, TBKBP1, TBL1X, TBL1XR1, TBL2, TBL3, TBP, TBPL1, TBX1, TBX10, TBX18,
TBX2, TBX20, TBX21, TBX3, TBX6, TBXA2R, TBXAS1, TC2N, TCAF1, TCAIM, TCAP, TCEA1, TCEA2, TCEA3, TCEAL4, TCEAL8, TCEAL8P1, TCEAL9, TCEANC, TCEANC2, TCERG1, TCF12, TCF19, TCF20, TCF24,
TCF25, TCF3, TCF4, TCF7, TCF7L1, TCF7L2, TCFL5, TCHHL1, TCHP, TCIRG1, TCN1, TCN2, TCOF1, TCP1, TCP11L1, TCP11L2, TCTA, TCTN1, TCTN2, TCTN3, TDG, TDH, TDH-AS1, TDP1, TDP2,
TDRD3, TDRD7, TDRKH, TDRKH-AS1, TEAD1, TEAD2, TEAD3, TEAD4, TEC, TECPR1, TECPR2, TECR, TEDC1, TEDC2, TEDC2-AS1, TEF, TEFM, TEKTIP1, TELO2, Telomerase-vert, TEN1, TEN1-CDK3, TENM3, TENM4, TENT2,
TENT4A, TENT4B, TENT5A, TENT5B, TENT5C, TENT5C-DT, TENT5D, TEP1, TEPSIN, TERC, TERF1, TERF2, TERT, TES, TESC, TESK1, TESK2, TESMIN, TET1, TET2, TET3, TEX10, TEX12, TEX14, TEX15,
TEX19, TEX2, TEX22, TEX26-AS2, TEX261, TEX264, TEX30, TEX38, TEX41, TEX9, TFAM, TFAP2A, TFAP2C, TFAP2E, TFAP4, TFB1M, TFCP2, TFCP2L1, TFDP1, TFDP2, TFE3, TFEB, TFF1, TFF2, TFF3,
TFG, TFIP11, TFIP11-DT, TFPI2, TFPT, TFR2, TFRC, TG, TGDS, TGFA, TGFB1, TGFB1I1, TGFB2, TGFB3, TGFBI, TGFBR1, TGFBR2, TGFBR3, TGFBR3L, TGIF1, TGIF2, TGIF2-RAB5IF, TGILR, TGM1, TGM2,
TGM3, TGM5, TGOLN2, TGS1, TH, THADA, THAP1, THAP10, THAP11, THAP12, THAP2, THAP3, THAP4, THAP5, THAP6, THAP7, THAP7-AS1, THAP8, THAP9, THAP9-AS1, THBD, THBS1, THBS3, THBS3-AS1, THBS4,
THEM4, THEM6, THEMIS2, THG1L, THNSL1, THNSL2, THOC1, THOC2, THOC5, THOC6, THOC7, THOP1, THPO, THRA, THRAP3, THRB, THSD1, THSD4, THTPA, THUMPD1, THUMPD2, THUMPD3, THUMPD3-AS1, THYN1, TIA1,
TIAL1, TIAM1, TIAM2, TICAM1, TICRR, TIFA, TIGAR, TIGD1, TIGD2, TIGD3, TIGD4, TIGD5, TIGD6, TIGD7, TIGIT, TIMCC, TIMELESS, TIMM10, TIMM10B, TIMM13, TIMM17A, TIMM17B, TIMM21, TIMM22, TIMM23B,
TIMM29, TIMM44, TIMM50, TIMM8A, TIMM8B, TIMM9, TIMMDC1, TIMP1, TIMP3, TINAG, TINAGL1, TINCR, TINF2, TIPARP, TIPE1, TIPE2, TIPE3, TIPIN, TIPRL, TIRAP, TJAP1, TJP1, TJP2, TJP3, TK1,
TK2, TKFC, TKT, TLCD1, TLCD2, TLCD3A, TLCD3B, TLCD4, TLCD4-RWDD3, TLCD5, TLDC2, TLE1, TLE1-DT, TLE2, TLE3, TLE4, TLE5, TLE6, TLK1, TLK2, TLL1, TLL2, TLN1, TLN2, TLNRD1,
TLR1, TLR10, TLR3, TLR5, TLX3, TM2D1, TM2D2, TM2D3, TM4SF1, TM4SF1-AS1, TM4SF18, TM4SF19, TM4SF19-AS1, TM4SF4, TM4SF5, TM6SF1, TM7SF2, TM7SF3, TM9SF1, TM9SF2, TM9SF3, TM9SF4, TMA16, TMA7, TMBIM1,
TMBIM4, TMBIM6, TMC1, TMC3, TMC4, TMC5, TMC5-AS1, TMC6, TMC7, TMC8, TMCC1, TMCC1-DT, TMCC2, TMCC3, TMCO1, TMCO4, TMCO5A, TMCO6, TMED1, TMED10, TMED2, TMED3, TMED4, TMED5, TMED7,
TMED7-TICAM2, TMED9, TMEFF2, TMEM100, TMEM101, TMEM102, TMEM105, TMEM106A, TMEM106B, TMEM106C, TMEM107, TMEM109-DT, TMEM11, TMEM11-DT, TMEM115, TMEM116, TMEM117, TMEM120A, TMEM120B, TMEM121, TMEM121B, TMEM123, TMEM123-DT, TMEM125, TMEM126A,
TMEM126B, TMEM127, TMEM128, TMEM129, TMEM130, TMEM131, TMEM131L, TMEM132A, TMEM132B, TMEM132D-AS1, TMEM132E-DT, TMEM134, TMEM135, TMEM138, TMEM139, TMEM140, TMEM141, TMEM143, TMEM144, TMEM145, TMEM147, TMEM147-AS1, TMEM14A, TMEM14B, TMEM14B-DT,
TMEM14C, TMEM150A, TMEM150B, TMEM150C, TMEM154, TMEM158, TMEM160, TMEM161A, TMEM161B, TMEM161B-DT, TMEM163, TMEM164, TMEM165, TMEM167A, TMEM167B, TMEM167B-DT, TMEM168, TMEM169, TMEM170A, TMEM170B, TMEM171, TMEM175, TMEM177, TMEM178B, TMEM179B,
TMEM18, TMEM18-DT, TMEM181, TMEM182, TMEM183A, TMEM184A, TMEM184B, TMEM184B-AS1, TMEM184C, TMEM185A, TMEM185B, TMEM186, TMEM187, TMEM190, TMEM191A, TMEM191B, TMEM191C, TMEM192, TMEM198, TMEM198B, TMEM200A, TMEM200B, TMEM201, TMEM203, TMEM205,
TMEM208, TMEM209, TMEM212, TMEM214, TMEM216, TMEM217, TMEM218, TMEM219, TMEM220, TMEM221, TMEM222, TMEM223, TMEM230, TMEM231, TMEM232, TMEM234, TMEM237, TMEM238L, TMEM240, TMEM242, TMEM243, TMEM245, TMEM248, TMEM25, TMEM250,
TMEM253, TMEM254, TMEM255A, TMEM255B, TMEM256, TMEM258, TMEM259, TMEM260, TMEM263, TMEM263-DT, TMEM266, TMEM267, TMEM268, TMEM272, TMEM274P, TMEM30A-DT, TMEM33, TMEM35B, TMEM37, TMEM38A, TMEM38B, TMEM39A, TMEM39B, TMEM40, TMEM41A,
TMEM41B, TMEM42, TMEM43, TMEM44, TMEM45A, TMEM45B, TMEM47, TMEM50A, TMEM50B, TMEM51, TMEM51-AS1, TMEM51-AS2, TMEM52, TMEM52B, TMEM53, TMEM54, TMEM59, TMEM60, TMEM61, TMEM62, TMEM63A, TMEM63B, TMEM63C, TMEM64, TMEM65,
TMEM67, TMEM68, TMEM69, TMEM70, TMEM72, TMEM72-AS1, TMEM74, TMEM79, TMEM80, TMEM82, TMEM86A, TMEM87A, TMEM87B, TMEM88, TMEM8B, TMEM9, TMEM91, TMEM92, TMEM94, TMEM95, TMEM97, TMEM97P1, TMEM9B, TMF1, TMLHE,
TMOD1, TMOD2, TMOD3, TMOD4, TMPO, TMPO-AS1, TMPOP2, TMPPE, TMPRSS11F, TMPRSS13, TMPRSS3, TMPRSS4, TMPRSS5, TMSB10, TMSB15B, TMSB4X, TMT1A, TMT1B, TMTC1, TMTC2, TMTC3, TMTC4, TMUB1, TMUB2, TMX1,
TMX2, TMX2-CTNND1, TMX3, TMX4, TNC, TNFAIP1, TNFAIP2, TNFAIP3, TNFAIP8, TNFRSF10A, TNFRSF10A-DT, TNFRSF10B, TNFRSF10C, TNFRSF10D, TNFRSF11A, TNFRSF12A, TNFRSF14, TNFRSF18, TNFRSF19, TNFRSF1A, TNFRSF1B, TNFRSF21, TNFRSF6B, TNFRSF9, TNFSF10,
TNFSF12, TNFSF12-TNFSF13, TNFSF13, TNFSF13B, TNFSF15, TNFSF9, TNIK, TNIP1, TNIP2, TNK1, TNK2, TNKS, TNKS2, TNKS2-DT, TNNC1, TNNC2, TNNI3, TNNT1, TNNT2, TNNT3, TNPO1, TNPO2, TNPO3, TNRC18, TNRC6A,
TNRC6B, TNRC6C, TNRC6C-AS1, TNS1, TNS2, TNS2-AS1, TNS3, TNS4, TNXB, TOB1, TOB1-AS1, TOB2, TOE1, TOGARAM1, TOGARAM2, TOLLIP, TOLLIP-DT, TOM1, TOM1L1, TOM1L2, TOMM20, TOMM20L, TOMM22, TOMM34, TOMM40,
TOMM40L, TOMM5, TOMM6, TOMM7, TOMM70, TONSL, TOP1, TOP1MT, TOP2A, TOP2B, TOP3A, TOP3B, TOP6BL, TOPBP1, TOPORS, TOR1A, TOR1AIP1, TOR1AIP2, TOR1B, TOR2A, TOR3A, TOR4A, TOX, TOX-DT, TOX2,
TOX3, TOX4, TP53, TP53BP1, TP53BP2, TP53I11, TP53I13, TP53I3, TP53INP1, TP53INP2, TP53RK, TP53TG1, TP53TG5, TP63, TP73, TPBG, TPBGL, TPCN1, TPCN2, TPD52, TPD52L1, TPD52L2, TPGS1, TPGS2, TPH2,
TPI1, TPI1P2, TPK1, TPM1, TPM2, TPM3, TPM3P9, TPM4, TPMT, TPP1, TPP2, TPPP, TPPP3, TPR, TPRA1, TPRG1, TPRG1L, TPRG1LP1, TPRKB, TPRN, TPRX1, TPRXL, TPSD1, TPST1, TPST2,
TPT1, TPTE2-AS1, TPX2, TRA2A, TRA2B, TRABD, TRABD-AS1, TRABD2B, TRAC, TRADD, TRAF1, TRAF2, TRAF3IP2-AS1, TRAF3IP3, TRAF4, TRAF5, TRAF6, TRAF7, TRAFD1, TRAIP, TRAJ11, TRAJ12, TRAJ27, TRAJ28, TRAJ41,
TRAJ56, TRAJ57, TRAJ7, TRAK1, TRAK2, TRAM1, TRAM2, TRAM2-AS1, TRAP1, TRAPPC1, TRAPPC10, TRAPPC11, TRAPPC12, TRAPPC13, TRAPPC14, TRAPPC2, TRAPPC2B, TRAPPC2L, TRAPPC3, TRAPPC4, TRAPPC5, TRAPPC6A, TRAPPC6B, TRAPPC8, TRAPPC9,
TRARG1, TRBV8-1, TRCR1, TRD-AS1, TRDD3, TRDMT1, TREH, TRERF1, TREX1, TREX2, TRHDE, TRIAP1, TRIB1, TRIB2, TRIB3, TRIDDENT, TRIM11, TRIM13, TRIM14, TRIM15, TRIM16L, TRIM17, TRIM2, TRIM21, TRIM22,
TRIM23, TRIM24, TRIM25, TRIM26, TRIM27, TRIM28, TRIM29, TRIM3, TRIM31, TRIM32, TRIM33, TRIM34, TRIM35, TRIM36, TRIM37, TRIM38, TRIM39, TRIM4, TRIM40, TRIM41, TRIM44, TRIM45, TRIM46, TRIM47, TRIM5,
TRIM52, TRIM56, TRIM58, TRIM59, TRIM59-IFT80, TRIM6, TRIM6-TRIM34, TRIM62, TRIM65, TRIM67, TRIM69, TRIM7, TRIM8, TRIM9, TRIO, TRIOBP, TRIP10, TRIP11, TRIP12, TRIP13, TRIP4, TRIP6, TRIQK, TRIR, TRIT1,
TRMO, TRMT1, TRMT10A, TRMT10C, TRMT11, TRMT112, TRMT13, TRMT1L, TRMT2A, TRMT2B, TRMT44, TRMT5, TRMT6, TRMT61A, TRMT61B, TRMT9B, TRMU, TRNAU1AP, TRNP1, TRNT1, TROAP, TRPC1, TRPC3, TRPC4, TRPC4AP,
TRPM4, TRPM7, TRPS1, TRPT1, TRPV2, TRPV3, TRPV4, TRRAP, TRUB1, TRUB2, TSACC, TSC1, TSC2, TSC22D1, TSC22D1-AS1, TSC22D2, TSC22D3, TSC22D4, TSEN15, TSEN2, TSEN34, TSEN54, TSFM, TSG101, TSGA10,
TSHZ1, TSHZ2, TSHZ3, TSKU, TSKU-AS1, TSLIG1, TSLIG2, TSLIG3B, TSLIG3C, TSLP, TSN, TSNARE1, TSNAX, TSNAX-DISC1, TSNAX-DT, TSNAXIP1, TSPAN1, TSPAN10, TSPAN12, TSPAN13, TSPAN14, TSPAN15, TSPAN17, TSPAN2, TSPAN3,
TSPAN31, TSPAN33, TSPAN4, TSPAN5, TSPAN6, TSPAN7, TSPAN8, TSPAN9, TSPEAR, TSPEAR-AS1, TSPO, TSPYL1, TSPYL2, TSPYL4, TSR1, TSR2, TSR3, TSSC2, TSSC4, TSSK2, TSSK3, TSSK6, TST, TSTD1, TSTD2,
TTBK1, TTBK2, TTC12, TTC12-DT, TTC13, TTC14, TTC14-DT, TTC16, TTC17, TTC19, TTC21A, TTC21B, TTC22, TTC23, TTC23L, TTC23L-AS1, TTC27, TTC28, TTC28-AS1, TTC29, TTC3, TTC31, TTC32, TTC33, TTC34,
TTC36-AS1, TTC38, TTC39A, TTC39A-AS1, TTC39B, TTC39C, TTC39C-AS1, TTC4, TTC41P, TTC5, TTC6, TTC7A, TTC7B, TTC7B-AS1, TTC8, TTC9, TTC9-DT, TTC9B, TTC9C, TTF1, TTF2, TTI1, TTI2, TTK, TTL,
TTLL1, TTLL11, TTLL12, TTLL13, TTLL3, TTLL4, TTLL5, TTLL6, TTLL7, TTLL8, TTLL9, TTPAL, TTYH1, TTYH2, TTYH3, TUB, TUBA1A, TUBA1B, TUBA1C, TUBA3FP, TUBA4A, TUBA4B, TUBA8, TUBAL3, TUBAP10,
TUBB, TUBB2A, TUBB2B, TUBB3, TUBB4A, TUBB4B, TUBB6, TUBB8, TUBB8P1, TUBE1, TUBG1, TUBG2, TUBGCP2, TUBGCP3, TUBGCP5, TUBGCP6, TUFM, TUFT1, TULP2, TULP3, TULP4, TUSC1, TUSC2, TUSC3, TUT1,
TUT4, TUT7, TVP23A, TVP23B, TVP23C, TVP23C-CDRT4, TWF1, TWF2, TWF2-DT, TWIST1, TWNK, TWSG1, TWSG1-DT, TXK, TXLNA, TXLNB, TXLNG, TXLNGY, TXN, TXN2, TXNDC11, TXNDC12, TXNDC15, TXNDC16, TXNDC17,
TXNDC5, TXNDC9, TXNIP, TXNL1, TXNL4A, TXNL4B, TXNRD1, TXNRD1-AS1, TXNRD2, TXNRD3, TYK2, TYMP, TYMS, TYRO3, TYSND1, TYW1, TYW1B, TYW2, TYW3, TYW5, TZMP1, U2AF1, U2AF1L4, U2AF2, U2SURP,
U2SURP-AS1, U47924.1, U47924.2, U62631.1, U7, U73169.1, U8, UACA, UAP1, UAP1L1, UBA1, UBA2, UBA3, UBA5, UBA52, UBA6, UBA6-DT, UBAC1, UBAC2, UBAC2-AS1, UBALD1, UBALD2, UBAP1, UBAP2, UBAP2L,
UBASH3B, UBB, UBC, UBE2A, UBE2B, UBE2C, UBE2D1, UBE2D2, UBE2D3, UBE2D4, UBE2E1, UBE2E2, UBE2E2-DT, UBE2E3, UBE2F, UBE2F-SCLY, UBE2G1, UBE2G2, UBE2H, UBE2I, UBE2J1, UBE2J2, UBE2K, UBE2L3, UBE2L5,
UBE2L6, UBE2M, UBE2N, UBE2O, UBE2Q1, UBE2Q2, UBE2Q2P1, UBE2Q2P13, UBE2R2, UBE2R2-AS1, UBE2S, UBE2T, UBE2V1, UBE2V1P4, UBE2V2, UBE2V2P4, UBE2W, UBE2Z, UBE3A, UBE3B, UBE3C, UBE3D, UBE4A, UBE4B, UBFD1,
UBIAD1, UBL3, UBL4A, UBL5, UBL7, UBL7-DT, UBLCP1, UBN1, UBN2, UBOX5, UBP1, UBQLN1-AS1, UBQLN2, UBQLN4, UBR1, UBR2, UBR3, UBR4, UBR5, UBR7, UBTD1, UBTD2, UBTF, UBXN1, UBXN10,
UBXN10-AS1, UBXN11, UBXN2A, UBXN2B, UBXN4, UBXN6, UBXN7, UCA1, UCHL1, UCHL1-DT, UCHL3, UCHL5, UCK1, UCK2, UCKL1, UCKL1-AS1, UCN2, UCP2, UEVLD, UFC1, UFD1, UFD1-AS1, UFL1, UFM1, UFSP1,
UFSP2, UGCG, UGDH, UGDH-AS1, UGGT1, UGGT2, UGP2, UGT1A10, UGT1A3, UGT1A6, UGT8, UHMK1, UHRF1, UHRF2, UICLM, UIMC1, ULBP1, ULBP2, ULBP3, ULK1, ULK2, ULK3, ULK4, UMAD1, UMODL1,
UMPS, UNC119, UNC119B, UNC13B, UNC13D, UNC45A, UNC50, UNC5A, UNC5B, UNC5B-AS1, UNC5C, UNC5CL, UNC79, UNC93A, UNC93B1, UNCX, UNG, UNK, UNKL, UNKL-AS1, UPF1, UPF2, UPF3A, UPF3B, UPK2,
UPK3A, UPK3B, UPP1, UPP2, UPRT, UQCC1, UQCC2, UQCC3, UQCC4, UQCC5, UQCC6, UQCR10, UQCR11, UQCRB, UQCRB-AS1, UQCRC1, UQCRC2, UQCRFS1-DT, UQCRH, UQCRQ, URAHP, URB1, URB2, URGCP, URGCP-MRPS24,
URI1, URM1, UROD, UROS, USB1, USE1, USF1, USF2, USF3, USH1C, USH1G, USHBP1, USO1, USP1, USP10, USP11, USP12, USP13, USP14, USP15, USP16, USP19, USP2, USP2-AS1, USP20,
USP21, USP22, USP24, USP25, USP27X, USP27X-DT, USP28, USP3, USP3-AS1, USP30, USP31, USP32, USP33, USP34, USP34-DT, USP35, USP36, USP37, USP38, USP38-DT, USP39, USP4, USP40, USP42, USP43,
USP45, USP46, USP46-DT, USP47, USP48, USP49, USP5, USP51, USP53, USP54, USP6NL, USP7, USP7-AS1, USP8, USP9X, USPL1, UST, UTP14A, UTP15, UTP18, UTP20, UTP23, UTP25, UTP3, UTP4,
UTP6, UTRN, UTS2B, UVRAG, UVSSA, UXS1, UXT, UXT-AS1, VAC14, VAMP1, VAMP2, VAMP3, VAMP4, VAMP7, VAMP8, VANGL1, VANGL2, VAPA, VAPB, VARS1, VARS2, VASH1, VASH2, VASN, VASP,
VAT1, VAV2, VAV3, VAX2, VBP1, VCAN, VCF1, VCF2, VCL, VCP, VCPIP1, VCPKMT, VDAC1, VDAC2, VDAC3, VDR, VEGFA, VEGFB, VEPH1, VESTAR, VEZF1, VEZT, VGF, VGLL1, VGLL2,
VGLL3, VGLL4, VHL, VIL1, VILL, VIM, VIM-AS1, VIPAS39, VIPR1, VIRMA, VIRMA-DT, VKORC1, VKORC1L1, VLDLR, VLDLR-AS1, VMA12, VMA21, VMA22, VMAC, VMP1, VOPP1, VPS11, VPS13A, VPS13B, VPS13B-DT,
VPS13C, VPS13D, VPS16, VPS18, VPS25, VPS26A, VPS26B, VPS26C, VPS28, VPS29, VPS33A, VPS33B, VPS33B-DT, VPS35, VPS35L, VPS36, VPS37A, VPS37B, VPS37C, VPS37D, VPS41, VPS45, VPS4A, VPS4B, VPS50,
VPS51, VPS52, VPS53, VPS54, VPS72, VPS8, VPS9D1, VPS9D1-AS1, VRK1, VRK2, VRK3, VRTN, VSIG10, VSIG10L, VSIR, VSNL1, VSTM2L, VSTM4, VSTM5, VTA1, VTCN1, VTI1A, VTI1B, VTN, VTRNA1-1,
VTRNA1-2, VWA1, VWA2, VWA3B, VWA5A, VWA5B1, VWA5B2, VWA7, VWA8, VWA8-AS1, VWDE, VXN, WAC, WAPL, WAPL-DT, WARS1, WARS2, WARS2-AS1, WAS, WASF1, WASF2, WASHC2A, WASHC2C, WASHC2FP, WASHC3,
WASHC4, WASHC5, WASL, WASL-DT, WBP1, WBP11, WBP2, WBP2NL, WBP4, WDCP, WDFY1, WDFY2, WDFY3-AS2, WDFY4, WDHD1, WDPCP, WDR1, WDR11, WDR11-DT, WDR12, WDR13, WDR17, WDR18, WDR19, WDR20,
WDR24, WDR25, WDR26, WDR27, WDR3, WDR31, WDR33, WDR35, WDR35-DT, WDR36, WDR37, WDR38, WDR4, WDR41, WDR43, WDR44, WDR45, WDR45B, WDR46, WDR47, WDR48, WDR5, WDR53, WDR54, WDR55,
WDR59, WDR5B, WDR5B-DT, WDR6, WDR62, WDR7, WDR70, WDR73, WDR74, WDR75, WDR76, WDR77, WDR81, WDR82, WDR83, WDR83OS, WDR87, WDR87BP, WDR89, WDR90, WDR91, WDR93, WDR97, WDSUB1, WDTC1,
WEE1, WEE2-AS1, WFDC1, WFDC2, WFDC21P, WFDC3, WFS1, WHAMM, WHR1, WHRN, WHSC1L2P, WIPF1, WIPF2, WIPI1, WIPI2, WIZ, WLS, WNK1, WNK2, WNK3, WNK4, WNT10A, WNT10B, WNT11, WNT2B,
WNT4, WNT5A, WNT5B, WNT7A, WNT7B, WNT9A, WNT9B, WRAP53, WRAP73, WRN, WRNIP1, WSB1, WSB2, WT1, WT1-AS, WTAP, WTAPP1, WTIP, WWC1, WWC2, WWC3, WWOX, WWP1, WWP2, WWTR1,
WWTR1-AS1, XAB2, XAF1, XBP1, XDH, XIAP, XIST, XK, XKR4, XKR4-AS1, XKR6, XKR7, XKR9, XKRX, XNDC1N, XPA, XPC, XPNPEP1, XPNPEP3, XPO1, XPO4, XPO5, XPO6, XPO7, XPOT,
XPOTP1, XPR1, XRCC1, XRCC2, XRCC3, XRCC4, XRCC5, XRCC6, XRN1, XRN2, XRRA1, XTBD1, XXYLT1, XXYLT1-AS2, XYLB, XYLT2, YAE1, YAE1-DT, YAF2, YAP1, YAP1-DT, YARS1, YARS2, YBEY, YBX1,
YBX2, YBX3, YDJC, YEATS2, YEATS4, YES1, YIF1A, YIF1B, YIPF1, YIPF2, YIPF3, YIPF4, YIPF5, YJU2, YJU2B, YKT6, YLPM1, YME1L1, YOD1, YPEL1, YPEL2, YPEL3, YPEL3-DT, YPEL5, YRDC,
YTHDC1, YTHDC2, YTHDF1, YTHDF2, YTHDF3, YWHAB, YWHAE, YWHAEP7, YWHAG, YWHAH, YWHAH-AS1, YWHAQ, YWHAZ, YY1, YY1AP1, Y_RNA, Z82214.1, Z82244.2, Z93241.1, Z93930.2, Z94721.1, Z95114.4, Z97192.1, Z97653.1, Z98752.4,
Z99572.1, Z99774.1, Z99943.1, ZAR1L, ZBBX, ZBED11, ZBED3-AS1, ZBED4, ZBED5, ZBED5-AS1, ZBED6, ZBED8, ZBED8L, ZBP1, ZBTB1, ZBTB10, ZBTB11, ZBTB11-AS1, ZBTB12, ZBTB14, ZBTB16, ZBTB17, ZBTB18, ZBTB2, ZBTB20,
ZBTB20-AS4, ZBTB21, ZBTB22, ZBTB24, ZBTB25, ZBTB26, ZBTB3, ZBTB33, ZBTB34, ZBTB35, ZBTB37, ZBTB38, ZBTB39, ZBTB4, ZBTB40, ZBTB41, ZBTB42, ZBTB43, ZBTB44, ZBTB44-DT, ZBTB45, ZBTB46, ZBTB48, ZBTB49, ZBTB5,
ZBTB6, ZBTB7A, ZBTB7B, ZBTB7C, ZBTB8A, ZBTB8B, ZBTB9, ZC2HC1A, ZC2HC1C, ZC3H10, ZC3H11A, ZC3H12A, ZC3H12C, ZC3H12D, ZC3H13, ZC3H14, ZC3H15, ZC3H18, ZC3H3, ZC3H4, ZC3H6, ZC3H7A, ZC3H7B, ZC3H8, ZC3HAV1,
ZC3HAV1L, ZC3HC1, ZCCHC10, ZCCHC12, ZCCHC14, ZCCHC17, ZCCHC18, ZCCHC2, ZCCHC24, ZCCHC4, ZCCHC7, ZCCHC8, ZCCHC9, ZCRB1, ZCWPW1, ZCWPW2, ZDHHC1, ZDHHC11, ZDHHC12, ZDHHC13, ZDHHC14, ZDHHC16, ZDHHC17, ZDHHC18, ZDHHC2,
ZDHHC20, ZDHHC21, ZDHHC22, ZDHHC23, ZDHHC24, ZDHHC3, ZDHHC4, ZDHHC5, ZDHHC6, ZDHHC7, ZDHHC8, ZDHHC8BP, ZDHHC9, ZEB1, ZEB1-AS1, ZEB2, ZEB2-AS1, ZER1, ZFAND1, ZFAND2A, ZFAND2A-DT, ZFAND2B, ZFAND3, ZFAND3-DT, ZFAND4,
ZFAND5, ZFAND6, ZFAS1, ZFAT, ZFC3H1, ZFHX2, ZFHX3, ZFHX3-AS1, ZFHX4, ZFP1, ZFP2, ZFP28, ZFP28-DT, ZFP3, ZFP3-DT, ZFP30, ZFP36, ZFP36L1, ZFP36L2, ZFP41, ZFP42, ZFP57, ZFP62, ZFP64, ZFP69,
ZFP69B, ZFP82, ZFP90, ZFP91, ZFPL1, ZFPM1, ZFPM2, ZFR, ZFTA, ZFTRAF1, ZFX, ZFX-AS1, ZFYVE1, ZFYVE16, ZFYVE19, ZFYVE21, ZFYVE26, ZFYVE27, ZFYVE28, ZFYVE9, ZG16B, ZGPAT, ZGRF1, ZHX1, ZHX1-C8orf76,
ZHX2, ZHX3, ZIC1, ZIC2, ZIC3, ZIC4, ZIC5, ZIK1, ZKSCAN1, ZKSCAN2, ZKSCAN2-DT, ZKSCAN3, ZKSCAN4, ZKSCAN5, ZKSCAN7, ZKSCAN8, ZMAT1, ZMAT2, ZMAT5, ZMIZ1, ZMIZ1-AS1, ZMIZ2, ZMPSTE24, ZMYM1, ZMYM2,
ZMYM3, ZMYM4, ZMYM5, ZMYM6, ZMYND10, ZMYND12, ZMYND15, ZMYND19, ZMYND8, ZNF10, ZNF100, ZNF101, ZNF106, ZNF107, ZNF112, ZNF114, ZNF12, ZNF133, ZNF134, ZNF136, ZNF138, ZNF14, ZNF140, ZNF141, ZNF142,
ZNF143, ZNF143-AS1, ZNF146, ZNF148, ZNF155, ZNF16, ZNF160, ZNF165, ZNF169, ZNF17, ZNF174, ZNF18, ZNF180, ZNF181, ZNF182, ZNF184, ZNF185, ZNF189, ZNF19, ZNF195, ZNF2, ZNF20, ZNF200, ZNF202, ZNF205,
ZNF207, ZNF211, ZNF212, ZNF213, ZNF213-AS1, ZNF214, ZNF217, ZNF219, ZNF22-AS1, ZNF221, ZNF223, ZNF225, ZNF225-AS1, ZNF226, ZNF227, ZNF229, ZNF23, ZNF232, ZNF232-AS1, ZNF233, ZNF234, ZNF235, ZNF236, ZNF236-DT, ZNF239,
ZNF24, ZNF248, ZNF25, ZNF25-DT, ZNF250, ZNF251, ZNF252P, ZNF254, ZNF256, ZNF26, ZNF260, ZNF263, ZNF264, ZNF266, ZNF267, ZNF268, ZNF271P, ZNF274, ZNF276, ZNF277, ZNF28, ZNF280B, ZNF280C, ZNF280D, ZNF281,
ZNF282, ZNF283, ZNF284, ZNF285, ZNF286A, ZNF286B, ZNF292, ZNF295-AS1, ZNF296, ZNF3, ZNF30, ZNF300, ZNF302, ZNF304, ZNF311, ZNF316, ZNF317, ZNF318, ZNF319, ZNF32, ZNF320, ZNF321P, ZNF322, ZNF324, ZNF324B,
ZNF326, ZNF331, ZNF333, ZNF334, ZNF335, ZNF337, ZNF337-AS1, ZNF33A, ZNF33B, ZNF34, ZNF341, ZNF341-AS1, ZNF343, ZNF345, ZNF346, ZNF35, ZNF350, ZNF354A, ZNF354B, ZNF354C, ZNF358, ZNF362, ZNF365, ZNF367, ZNF37A,
ZNF37BP, ZNF382, ZNF383, ZNF384, ZNF385A, ZNF385B, ZNF391, ZNF394, ZNF395, ZNF396, ZNF397, ZNF398, ZNF407, ZNF407-AS1, ZNF408, ZNF41, ZNF410, ZNF414, ZNF416, ZNF417, ZNF418, ZNF420, ZNF423, ZNF425, ZNF426,
ZNF426-DT, ZNF428, ZNF430, ZNF431, ZNF432, ZNF433, ZNF433-AS1, ZNF436, ZNF436-AS1, ZNF438, ZNF439, ZNF44, ZNF440, ZNF441, ZNF442, ZNF443, ZNF444, ZNF446, ZNF449, ZNF45, ZNF451, ZNF460, ZNF460-AS1, ZNF461, ZNF462,
ZNF467, ZNF468, ZNF470, ZNF470-DT, ZNF473, ZNF473-AS1, ZNF473CR, ZNF48, ZNF484, ZNF487, ZNF488, ZNF490, ZNF491, ZNF493, ZNF496, ZNF497, ZNF500, ZNF501, ZNF503, ZNF503-AS1, ZNF503-AS2, ZNF507, ZNF510, ZNF511, ZNF511-PRAP1,
ZNF512, ZNF512B, ZNF513, ZNF514, ZNF516, ZNF516-AS1, ZNF516-DT, ZNF517, ZNF518A, ZNF518B, ZNF521, ZNF524, ZNF525, ZNF526, ZNF527, ZNF529, ZNF529-AS1, ZNF530, ZNF536, ZNF540, ZNF543, ZNF544, ZNF546, ZNF547, ZNF548,
ZNF549, ZNF550, ZNF551, ZNF552, ZNF554, ZNF555, ZNF556, ZNF557, ZNF558, ZNF559, ZNF559-ZNF177, ZNF561, ZNF561-AS1, ZNF562, ZNF563, ZNF564, ZNF565, ZNF566, ZNF566-AS1, ZNF567, ZNF568, ZNF569, ZNF56P, ZNF57, ZNF570,
ZNF574, ZNF575, ZNF576, ZNF578, ZNF579, ZNF580, ZNF581, ZNF582, ZNF582-DT, ZNF584, ZNF585A, ZNF585B, ZNF586, ZNF587B, ZNF589, ZNF592, ZNF593, ZNF594, ZNF594-DT, ZNF596, ZNF597, ZNF598, ZNF599, ZNF600, ZNF605,
ZNF606, ZNF606-AS1, ZNF607, ZNF608, ZNF609, ZNF611, ZNF613, ZNF614, ZNF616, ZNF621, ZNF622, ZNF623, ZNF624, ZNF625, ZNF627, ZNF628, ZNF629, ZNF630, ZNF638, ZNF639, ZNF641, ZNF644, ZNF646, ZNF652, ZNF652-AS1,
ZNF653, ZNF654, ZNF655, ZNF66, ZNF664, ZNF665, ZNF668, ZNF669, ZNF670, ZNF670-ZNF695, ZNF671, ZNF672, ZNF674, ZNF674-AS1, ZNF675, ZNF678, ZNF680, ZNF681, ZNF684, ZNF687, ZNF687-AS1, ZNF688, ZNF689, ZNF691, ZNF691-DT,
ZNF692, ZNF692-DT, ZNF695, ZNF696, ZNF697, ZNF699, ZNF7, ZNF70, ZNF700, ZNF701, ZNF703, ZNF704, ZNF706, ZNF708, ZNF709, ZNF71, ZNF710, ZNF710-AS1, ZNF713, ZNF714, ZNF718, ZNF721, ZNF736, ZNF737, ZNF74,
ZNF740, ZNF746, ZNF747, ZNF747-DT, ZNF749, ZNF750, ZNF75A, ZNF75D, ZNF76, ZNF761, ZNF763, ZNF764, ZNF765, ZNF766, ZNF767P, ZNF768, ZNF77, ZNF770, ZNF771, ZNF772, ZNF773, ZNF774, ZNF775, ZNF775-AS1, ZNF776,
ZNF778, ZNF778-DT, ZNF782, ZNF783, ZNF784, ZNF785, ZNF786, ZNF787, ZNF789, ZNF79, ZNF790, ZNF791, ZNF792, ZNF793, ZNF793-AS1, ZNF799, ZNF8, ZNF8-DT, ZNF8-ERVK3-1, ZNF800, ZNF805, ZNF808, ZNF81, ZNF813, ZNF814,
ZNF816, ZNF816-ZNF321P, ZNF821, ZNF823, ZNF827, ZNF829, ZNF83, ZNF830, ZNF833P, ZNF836, ZNF837, ZNF839, ZNF84, ZNF84-DT, ZNF841, ZNF843, ZNF844, ZNF845, ZNF850, ZNF850-DT, ZNF852, ZNF860, ZNF862, ZNF865, ZNF875,
ZNF878, ZNF879, ZNF888, ZNF891, ZNF892, ZNF91, ZNF93, ZNFX1, ZNG1A, ZNG1B, ZNG1E, ZNHIT1, ZNHIT2, ZNHIT3, ZNHIT6, ZNRD2, ZNRF1, ZNRF2, ZNRF3, ZNRF3-AS1, ZP3, ZPLD1, ZPR1, ZRANB2, ZRANB2-DT,
ZRANB3, ZRSR2, ZSCAN10, ZSCAN12, ZSCAN16-AS1, ZSCAN2, ZSCAN20, ZSCAN21, ZSCAN22, ZSCAN23, ZSCAN25, ZSCAN26, ZSCAN29, ZSCAN30, ZSCAN31, ZSCAN32, ZSCAN5A, ZSCAN5A-AS1, ZSCAN9, ZSWIM1, ZSWIM3, ZSWIM4, ZSWIM6, ZSWIM7, ZSWIM8,
ZSWIM9, ZUP1, ZW10, ZWILCH, ZWINT, ZXDB, ZXDC, ZYG11A, ZYG11B, ZYX, ZZEF1, ZZZ3
